Organism: Bos taurus
Source: Gene Ontology annotations
Aspect: cellular component
Evidence codes: IEA electronic annotation; ISS sequence or structural similarity

Genes annotated directly (1):
- BBS4 (Bardet-Biedl syndrome 4): located in, ISS

Genes annotated directly: located in, IEA (14):
- CEP85L (centrosomal protein 85 like)
- NIN (ninein)
- DYNC2I1 (dynein 2 intermediate chain 1)
- BBS9 (Bardet-Biedl syndrome 9)
- PCM1
- SEH1L (SEH1 like nucleoporin)
- LCK (LCK proto-oncogene, Src family tyrosine kinase)
- TCP1 (t-complex 1)
- RAC1 (Rac family small GTPase 1)
- CEP85 (centrosomal protein 85)
- TNKS2 (tankyrase 2)
- TUBG1 (tubulin gamma 1)
- NEDD1 (NEDD1 gamma-tubulin ring complex targeting factor)
- TUBG2 (tubulin gamma 2)

GO term: pericentriolar material
A network of small fibers that surrounds the centrioles in cells; contains the microtubule nucleating activity of the centrosome.
Identifier: GO:0000242
Parent terms: is a cellular anatomical structure; part of centrosome
